Organism: Canis lupus familiaris
Source: Gene Ontology annotations
Aspect: biological process
Evidence codes: IBA biological aspect of ancestor; IEA electronic annotation

Genes annotated directly (3):
- IDO1 (indoleamine 2,3-dioxygenase 1): involved in, IBA; IEA
- HAAO (3-hydroxyanthranilate 3,4-dioxygenase): involved in, IBA; IEA
- IDO2 (indoleamine 2,3-dioxygenase 2): involved in, IBA; IEA

Genes annotated directly: involved in, IEA (5):
- AFMID (arylformamidase)
- KMO (kynurenine 3-monooxygenase)
- KYNU (kynureninase)
- NADSYN1 (NAD synthetase 1)
- QPRT (quinolinate phosphoribosyltransferase)

GO term: 'de novo' NAD+ biosynthetic process from L-tryptophan
The chemical reactions and pathways resulting in the formation of nicotinamide adenine dinucleotide (NAD+), beginning with the catabolism of L-tryptophan into the precursor quinolinate. NAD+ is a coenzyme that interconverts with its reduced form, NADH, in many redox and catabolic reactions.
Identifier: GO:0034354
Synonyms: 'de novo' NAD biosynthetic process from L-tryptophan
Parent terms: is a aromatic amino acid metabolic process; is a NAD+ biosynthetic process; is a indole-containing compound metabolic process; is a proteinogenic amino acid metabolic process
